Organism: Homo sapiens
Source: ChEA3 tissue library, brain
Content: genes co-expressed with the factor in samples of this tissue

Co-expressed genes (300):
RP11-126F18.2, RPS2, CTB-63M22.1, RPS21, RPL38, RPS28, RPS26, RPL35, RPL28, RPL10A, RPS17, RPS23, RPL22, TKT, RPS13, EIF3CL, RPS12, RPL36, RPL11, RPSA, RPLP2, RPS20, NACA, TMUB1, RPL24,
HNRNPM, RPL36AL, RPS16, ANP32B, FAM110A, LRRC75A, RPL17, RAD9A, RPS8, RPL12, FAU, RPL17-C18orf32, NOP53, RPL35A, RPS10, RPS7, AC006386.1, AC012005.1, RPL13, RPL26, RP11-621K7.1, RPL37A, RPS29, RPL23, RPL7A,
AC010970.2, NDUFS6, RPL31, SLC25A3, RP11-314A20.1, RP11-452G18.2, PABPC1, RPS6, PDAP1, RPL14, ATP5F1E, ZNF90, ATP5F1AP2, AC016739.2, RP11-36C20.1, AC018738.2, RPL10, BTF3, ATF4, RPL27, RPS12P5, TMA7, OAZ1, UQCRH, RPL18,
RPS24, NME2, RPL13A, HINT1, RPL27A, YBX1, RP11-254G11.1, RPL23AP42, UBA52, NACA4P, IGDCC3, EEF1B2, CFL1, NUCLEOLIN, NOL7, RPL36A, UBE2S, ATP5MG, SLC25A6, RPS15, RP11-864N7.2, FBL, SNRPF, COX7C, RPL37,
KHSRP, SERF2, RP11-691N7.6, RPL32, SMARCD1, RPL6, GATC, ANKRD19P, RP5-1106E3.1, COX5A, RPL41, AC107983.4, NDUFAF8, PHB2, UBE2I, GADD45GIP1, HES4, BRICD5, MIF, RANBP1, AC090498.1, PCBP1, PTBP1, PDCD5, PA2G4,
AC079834.1, RPS28P7, EIF3J, EIF4A1, RP3-476K8.4, TCF3, RPL30, RPS5, RPL19, POLR2E, HMGN1, RPLP0P2, RPS19, HNRNPAB, RPLP1, URM1, LSM4, AURKAIP1, RPL23AP17, RPL10AP2, IGF2BP1, PRMT1, RPL23A, PTMA, CIMIP2A,
ZNF598, HOXB2, CCNK, RPS25, SERBP1, YIPF2, UXT, P2RY11, NSUN5P2, RPLP0, COMMD4, SRSF9, TMEM258, LOC102724594, CHCHD1, METRN, RPS27, MZT2B, H3-3A, LIPH, CENPV, RP11-302I18.1, BRI3, SNRPC, PSMA7,
CTD-2248H3.1, RPS4XP22, SAP18, GCC1, SEC61B, ATP5MC3, ID3, MAMDC4, AC093107.7, RPL13AP3, H2AX, TOMM7, TIMM13, POLR2L, PCBP2, EIF5AL1, TRIR, EMC6, NR2F2, NAP1L1P1, RPL36AP48, PSMD8, NACA2, CTD-2287O16.1, AC000089.3,
MRPL11, SLC4A1, FUS, HNRNPA3P6, MSI1, POU3F2, KHDRBS1, SELENOH, RP3-417G15.1, RPL36A-HNRNPH2, RPL6P25, PABPN1, RNASEK-C17orf49, RPL5P34, RP11-234N17.1, MTCO3P20, RP11-364L4.1, MDK, MIDN, PIGL, CBX3, RMND5B, HNRNPUL1, HMGA1, ATP5ME,
TMEM200B, SNRPD1, CORO1B, LMNB1, RP11-290O12.1, SNRPD3, XXBAC-BCX105D18.9, CENPH, RCOR2, EIF3K, SRM, PPT2-EGFL8, TBCA, FADS3, RP4-706A16.3, PPP4C, RPS18, SAFB, IDH2, RACK1, LAMTOR3P1, DEK, ERP29, PGP, RPL4,
PLEKHO1, NAP1L1P3, TYMS, RPL3P4, CRABP2, MRPS24, SNRPB, MRPL51, CYC1, RPL12P38, CCT6A, RPL18A, ATF4P1, ATF4P2, RBM3, DCTPP1, RPL21P122, C1QBP, ELOB, GLRX5, BOLA2, MTRNR2L5, COPRS, IRX3, PRELID1,
KRT10, RNF122, SOX3, PTRHD1, RPS3, RPS7P11, AC087499.9, RP11-359P18.2, RPS9, PFDN2, ZNF970P, PIP4P1, SNRPA, KDELR1, RP11-586D5.3, RP1-225L15.1, AC127391.3, ATP5MF, NAP1L1, SPTLC1P2, GYPC, OR4A50P, CHCHD2P3, PIPSL, NDUFB7

Transcription factor: REXO4 (RNA exonuclease 4)
